# PD080801

Organism: Homo sapiens
Source: Probes & Drugs

Targets (4):
- FLT3 (fms related receptor tyrosine kinase 3): biochemical pActivity 9.7
- FLT4 (fms related receptor tyrosine kinase 4): biochemical pActivity 8.24
- KDR (kinase insert domain receptor): biochemical pActivity 8.12
- KIT (KIT proto-oncogene, receptor tyrosine kinase): biochemical pActivity 8.22
